# DANG PANCREAS

Organism: Homo sapiens
Source: Enrichr library Cancer Cell Line Encyclopedia
Set type: genes highly expressed in a cancer cell line relative to other lines
Resource: https://portals.broadinstitute.org/ccle/home

Genes (104):
- ACOT11 (acyl-CoA thioesterase 11)
- ACOXL (acyl-CoA oxidase like)
- ADAM18 (ADAM metallopeptidase domain 18)
- AEBP2 (AE binding protein 2)
- AK9 (adenylate kinase 9)
- APLN (apelin)
- ASH2L (ASH2 like, histone lysine methyltransferase complex subunit)
- BAG4 (BAG cochaperone 4)
- C1QTNF6 (C1q and TNF related 6)
- CAPN12 (calpain 12)
- CAPNS2 (calpain small subunit 2)
- CCN6 (cellular communication network factor 6)
- CDH5 (cadherin 5)
- CFAP54 (cilia and flagella associated protein 54)
- CLDN10 (claudin 10)
- CLDN5 (claudin 5)
- CLEC4GP1 (C-type lectin domain family 4 member G pseudogene 1)
- CMAS (cytidine monophosphate N-acetylneuraminic acid synthetase)
- COL4A6 (collagen type IV alpha 6 chain)
- CXCL11 (C-X-C motif chemokine ligand 11)
- CYP2B6 (cytochrome P450 family 2 subfamily B member 6)
- CYP2B7P (cytochrome P450 family 2 subfamily B member 7, pseudogene)
- DDIT4L (DNA damage inducible transcript 4 like)
- DOCK9 (dedicator of cytokinesis 9)
- ECSCR (endothelial cell surface expressed chemotaxis and apoptosis regulator)
- ESAM (endothelial cell adhesion molecule)
- ETNK1 (ethanolamine kinase 1)
- FEZ1 (fasciculation and elongation protein zeta 1)
- FGFR1OP2 (FGFR1 oncogene partner 2)
- GABRR1 (gamma-aminobutyric acid type A receptor subunit rho1)
- GATA4 (GATA binding protein 4)
- GBA3 (glucosylceramidase beta 3 (gene/pseudogene))
- GBGT1 (globoside alpha-1,3-N-acetylgalactosaminyltransferase 1 (FORS blood group))
- GIMAP4 (GTPase, IMAP family member 4)
- GIMAP6 (GTPase, IMAP family member 6)
- GIMAP8 (GTPase, IMAP family member 8)
- GOLT1B (golgi transport 1B)
- GRK5 (G protein-coupled receptor kinase 5)
- HCAR1 (hydroxycarboxylic acid receptor 1)
- HS3ST1 (heparan sulfate-glucosamine 3-sulfotransferase 1)
- HYAL4 (hyaluronidase 4)
- IL18R1 (interleukin 18 receptor 1)
- IL1A (interleukin 1 alpha)
- IL37 (interleukin 37)
- KRT6C (keratin 6C)
- LETM2 (leucine zipper and EF-hand containing transmembrane protein 2)
- LHX1 (LIM homeobox 1)
- LINC00589 (long independently transcribed non-coding RNA 589)
- LOC100130964 (ADAM metallopeptidase domain 3A-like)
- LOC100505839
- LOC100506368
- LOC100507077
- LOC100507466
- LOC100507525
- LOC152225
- LOC201651
- LOC641365
- LOC646268
- LOC728024
- LOC729296 (uncharacterized LOC729296)
- LSM1 (LSM1 homolog, mRNA degradation associated)
- MIR646HG (MIR646 host gene)
- MRPS2 (mitochondrial ribosomal protein S2)
- MTMR9 (myotubularin related protein 9)
- NEK11 (NIMA related kinase 11)
- NOL6 (nucleolar protein 6)
- NSD3 (nuclear receptor binding SET domain protein 3)
- PAEP (progestagen associated endometrial protein)
- PDE2A (phosphodiesterase 2A)
- PGF (placental growth factor)
- PICSAR (P38 inhibited cutaneous squamous cell carcinoma associated lincRNA)
- PIK3C2G (phosphatidylinositol-4-phosphate 3-kinase catalytic subunit type 2 gamma)
- PINX1 (PIN2 (TERF1) interacting telomerase inhibitor 1)
- PLA2G5 (phospholipase A2 group V)
- PLPBP (pyridoxal phosphate binding protein)
- PLXNA1 (plexin A1)
- PRSS3P2 (PRSS3 pseudogene 2)
- PTCHD1 (patched domain containing 1)
- PTHLH (parathyroid hormone like hormone)
- RASIP1 (Ras interacting protein 1)
- RECQL (RecQ like helicase)
- RIPPLY2 (ripply transcriptional repressor 2)
- RP1L1 (RP1 like 1)
- RXFP1 (relaxin family peptide receptor 1)
- S100G (S100 calcium binding protein G)
- SERPIND1 (serpin family D member 1)
- SIRPB1 (signal regulatory protein beta 1)
- SLC37A2 (solute carrier family 37 member 2)
- SOX7 (SRY-box transcription factor 7)
- SPRR1B (small proline rich protein 1B)
- SUSD2 (sushi domain containing 2)
- TCN1 (transcobalamin 1)
- TM4SF18 (transmembrane 4 L six family member 18)
- TMEM204 (transmembrane protein 204)
- TMEM71 (transmembrane protein 71)
- TMEM92 (transmembrane protein 92)
- TNFSF18 (TNF superfamily member 18)
- UBXN10 (UBX domain protein 10)
- UVRAG-DT (UVRAG divergent transcript)
- VSIG1 (V-set and immunoglobulin domain containing 1)
- VWF (von Willebrand factor)
- WNT7A (Wnt family member 7A)
- WSCD1 (WSC domain sialate O sulfotransferase 1)
- ZNF488 (zinc finger protein 488)
